Organism: Homo sapiens
Source: miEAA, miRBase Seed family mature

microRNAs (1):
- hsa-miR-1226-5p

microRNA set: UGAGGGC
